Organism: Homo sapiens
Source: miEAA, NPInter mature

microRNAs (3):
- hsa-miR-145-3p
- hsa-miR-5195-3p
- hsa-miR-375-3p

microRNA set: NDUFAF2
